# increased length of allograft survival

Organism: Rattus norvegicus
Source: Rat Genome Database, Mammalian Phenotype annotations

compared to controls, a greater length of time that transplanted tissue, in which the donor and recipient are genetically similar (same species) but not genetically identical, retains function and/or remains alive

Genes whose perturbation gives this phenotype (1):
- Ighm: PMID:21038471

Identifier: MP:0004751
Parent terms: is a abnormal response to transplant
